Decreased circulating cortisol level
Homo sapiens, Human Phenotype Ontology gene annotations

Abnormally reduced concentration of cortisol in the blood.

Identifier: HP:0008163
Synonyms: Decreased cortisol production; Glucocorticoid insufficiency; Hypocortisolemia; Low blood cortisol level; Low to undetectable plasma cortisol; Plasma cortisol low
Parent terms: is a Abnormality of circulating cortisol level

Genes with this phenotype in their diseases (39):
- CYP11A1 (cytochrome P450 family 11 subfamily A member 1): 46,XY difference of sex development-adrenal insufficiency due to CYP11A1 deficiency (ORPHA:168558, very frequent); Inherited isolated adrenal insufficiency due to partial CYP11A1 deficiency (ORPHA:289548, very frequent)
- NFKB2 (nuclear factor kappa B subunit 2): Deficiency in anterior pituitary function-variable immunodeficiency syndrome (ORPHA:293978, very frequent)
- AAAS (aladin WD repeat nucleoporin): Triple A syndrome (ORPHA:869, frequent); triple-A syndrome (OMIM:231550)
- POMC (proopiomelanocortin): obesity due to pro-opiomelanocortin deficiency (OMIM:609734, 2/2)
- CYP17A1 (cytochrome P450 family 17 subfamily A member 1): Congenital adrenal hyperplasia due to 17-alpha-hydroxylase deficiency (ORPHA:90793, frequent)
- BAP1 (BRCA1 associated deubiquitinase 1): Meningioma (ORPHA:2495, frequent)
- QRSL1 (glutaminyl-tRNA amidotransferase subunit QRSL1): combined oxidative phosphorylation deficiency 40 (OMIM:618835, 1/2)
- MPV17 (mitochondrial inner membrane protein MPV17): mitochondrial DNA depletion syndrome 6 (hepatocerebral type) (OMIM:256810, 1/17)
- AKT1 (AKT serine/threonine kinase 1): Meningioma (ORPHA:2495, frequent)
- SUFU (SUFU negative regulator of hedgehog signaling): Meningioma (ORPHA:2495, frequent)
- SERPINA6 (serpin family A member 6): corticosteroid-binding globulin deficiency (OMIM:611489, 1/1)
- PIK3CA (phosphatidylinositol-4,5-bisphosphate 3-kinase catalytic subunit alpha): Meningioma (ORPHA:2495, frequent)
- POR (cytochrome p450 oxidoreductase): Antley-Bixler syndrome with genital anomalies and disordered steroidogenesis (OMIM:201750, 1/3); Congenital adrenal hyperplasia due to cytochrome P450 oxidoreductase deficiency (ORPHA:95699, frequent)
- PDGFB (platelet derived growth factor subunit B): Meningioma (ORPHA:2495, frequent)
- STAR (steroidogenic acute regulatory protein): Familial glucocorticoid deficiency (ORPHA:361, obligate)
- TXNRD2 (thioredoxin reductase 2): Familial glucocorticoid deficiency (ORPHA:361, obligate); glucocorticoid deficiency 5 (OMIM:617825, 7/7)
- ABCD1 (ATP binding cassette subfamily D member 1): X-linked cerebral adrenoleukodystrophy (ORPHA:139396, very frequent)
- ROBO1 (roundabout guidance receptor 1): neurooculorenal syndrome (OMIM:620305, 1/1)
- MRAP (melanocortin 2 receptor accessory protein): Familial glucocorticoid deficiency (ORPHA:361, obligate); glucocorticoid deficiency 2 (OMIM:607398, 2/2)
- SMARCB1 (SWI/SNF related BAF chromatin remodeling complex subunit B1): Meningioma (ORPHA:2495, frequent)
- TERT (telomerase reverse transcriptase): Meningioma (ORPHA:2495, frequent)
- CYP11B1 (cytochrome P450 family 11 subfamily B member 1): Congenital adrenal hyperplasia due to 11-beta-hydroxylase deficiency (ORPHA:90795, very frequent)
- NNT (nicotinamide nucleotide transhydrogenase): Familial glucocorticoid deficiency (ORPHA:361, obligate); glucocorticoid deficiency 4 (OMIM:614736, 15/15)
- TRAF7 (TNF receptor associated factor 7): Meningioma (ORPHA:2495, frequent)
- GLI2 (GLI family zinc finger 2): postaxial polydactyly-anterior pituitary anomalies-facial dysmorphism syndrome (OMIM:615849, 1/1)
- GATC (glutamyl-tRNA amidotransferase subunit C): combined oxidative phosphorylation deficiency 42 (OMIM:618839, 1/2)
- MC2R (melanocortin 2 receptor): glucocorticoid deficiency 1 (OMIM:202200, 1/1); Familial glucocorticoid deficiency (ORPHA:361, obligate)
- SMARCE1 (SWI/SNF related BAF chromatin remodeling complex subunit E1): Meningioma (ORPHA:2495, frequent)
- NF2 (NF2, moesin-ezrin-radixin like (MERLIN) tumor suppressor): Meningioma (ORPHA:2495, frequent)
- GMPPA (GDP-mannose pyrophosphorylase A): Triple A syndrome (ORPHA:869, frequent)
- PCSK1 (proprotein convertase subtilisin/kexin type 1): obesity due to prohormone convertase I deficiency (OMIM:600955, 1/1)
- KDM1A (lysine demethylase 1A): ACTH-independent Macronodular Adrenal Hyperplasia 3 (OMIM:620990, 17/17)
- SMO (smoothened, frizzled class receptor): Meningioma (ORPHA:2495, frequent)
- GLI3 (GLI family zinc finger 3): Pallister-Hall syndrome (OMIM:146510)
- NR0B1 (nuclear receptor subfamily 0 group B member 1): X-linked adrenal hypoplasia congenita (OMIM:300200); X-linked adrenal hypoplasia congenita (ORPHA:95702, very frequent)
- TRAPPC11 (trafficking protein particle complex subunit 11): Triple A syndrome (ORPHA:869, frequent)
- TBX19 (T-box transcription factor 19): Congenital isolated ACTH deficiency (ORPHA:199296, obligate); congenital isolated adrenocorticotropic hormone deficiency (OMIM:201400)
- GATB (glutamyl-tRNA amidotransferase subunit B): combined oxidative phosphorylation deficiency 41 (OMIM:618838, 1/2)
- HSD3B2 (hydroxy-delta-5-steroid dehydrogenase, 3 beta- and steroid delta-isomerase 2): Congenital adrenal hyperplasia due to 3-beta-hydroxysteroid dehydrogenase deficiency (ORPHA:90791, frequent)
